PMC5932847-13104 2018 3364 MOESM5 ESM.xlsx-AKT1 interactome-Gene ID AKT1
Homo sapiens, Enrichr library Rummagene kinases

Study: PMC5932847
Set type: gene sets mined from supplementary tables of open-access papers
Resource: https://rummagene.com/

Genes (909):
AK2, CSNK2A1, RAVER1, EIF6, PPA1, PFAS, SNX5, ACTB, RPS24, FTO, SNRNP200, GOT1, NMT1, RPL21, PSMA5, TNFAIP8, MAEA, LNPEP, RTCB, ATP6V1E1, PSMC4, ACAT1, CAND1, ELOC, RAB1C,
NUCB2, ERH, RPS3A, CNDP2, PPP2R1A, MRPS35, TMX3, PSMD11, HMBS, PWP1, PYGL, IQGAP1, ARID1B, NDUFV2, PGD, GRB2, TIMM44, RPS12, ATP6V1H, TRIM25, PPP1R8, EIF2S3B, CCT7, LTF, KCTD12,
AIDA, MYL12A, RPS18, PRKDC, HUWE1, NOSIP, SNF8, PSME3, NME1, HDLBP, DR1, EIF2S3, PSMA3, PSMD1, FARSA, ATP5PF, GCN1, PPP2CA, H2AC21, EPPK1, DARS1, UBE2O, CPSF2, DDX17, FNTA,
PEG10, RPS3, GSE1, HNRNPM, RPL13, MAP1LC3B, PFDN2, PSMD2, PPP2R1B, OPA1, DVL2, XPOT, IPO5, RPL23A, DARS2, TBCE, HNRNPR, NAMPT, RPL7A, SMAD4, HDHD5, MYBBP1A, COX4I1, PDCD6, CHID1,
MTHFD2, CDC42, RPS14, DCTPP1, DBI, RAB14, ACADM, OTUD6B, PGM2, TXNDC5, KHDRBS1, CALM1, TRAP1, ASNS, CHERP, FLNB, RPL30, CKMT1B, AKR1B1, CCDC47, PSMA6, TBCA, SH3GL1, RPS27A, PCNA,
ARHGDIA, RPS13, PGM1, SEC24C, TDRP, EEF1B2, MDH1, UQCC2, LTA4H, ATP5PO, VIM, VPS28, RNMT, RFK, TCEAL5, EFTUD2, SNRPF, PRPF8, LAMB1, TOLLIP, LANCL1, DPYSL3, LIG1, CLIC4, RPS19,
LRRC59, AUTS2, PAIP1, NUDC, CSTF2, FOXJ3, GLUD2, RAP1BL, EIF3F, IPO7, PLS3, NME2P1, CAMSAP1, PFKP, COPG1, DDX39B, PSMC5, RPL6, DPY30, PRB3, ETF1, MYL12B, GEMIN5, DPP3, RPL36,
HAUS1, UCHL1, RRP1B, PGK1, KIF3A, PRDX3, EIF4G2, BZW2, HSP90B2P, GRSF1, TAOK1, CLNS1A, C1QBP, ANKHD1-EIF4EBP3, CKAP5, NUP155, GLO1, RSU1, STK26, PRB1, NAP1L1, ALDH3A2, COPA, GMNN, RNASEH2B,
SCAF8, IGF2BP1, YBX3, DYNC1H1, ARL1, GPI, MIF, VBP1, SHC1, PPIL1, ATXN10, MSH2, U2SURP, RANBP6, STRAP, EIF3A, S100A10, GPKOW, DCTN2, ANP32CP, TPT1, UBR4, FLAD1, CD81, CDK9,
RBM17, CSNK2A3, RHOC, EIF1AY, DUT, TOMM70, CPSF7, UBE2NL, RPL5, PSAP, DYNLL2, RNPEP, KPNA2, CAD, PLP2, TARS1, NAP1L4, PHGDH, MCCC2, UBE2L5, NAXE, CPSF1, HBS1L, RPL4, MSN,
UBXN1, UBAC1, HSD17B12, HNRNPH2, RPL9, APRT, SHMT2, BAG3, FDPS, ATIC, NPLOC4, PRKAR2A, UBE2M, COPS3, SRP54, RPS20, UBA2, OCLN, EIF3L, TYMS, RPS15A, IARS2, BUB3, IARS1, KLC1,
DNM2, ADAR, CYP51A1, DDX19B, CORO1C, PDCD4, SMU1, PITPNB, RPLP0, PRKCSH, PUM1, PFKL, BSG, TCOF1, GLRX3, BCCIP, PSMB3, RBM22, GIGYF2, RPL8, IPO9, RBBP7, KARS1, CUTC, ESYT1,
HSD17B10, HADH, LACTB2, RNASEH2C, CTNNBL1, GNB2, NME1-NME2, LRRC47, TLN1, SPINDOC, STAU1, PIN1, PSME1, VAT1, WASL, TKT, BTF3, CACYBP, GDI2, TCERG1, VCL, ECHS1, RPS28, DNAJA1, H2AC8,
DPM1, RCN1, APPL1, ATXN2L, PPP1CC, PDLIM5, RFC2, CLIC1, PGAM4, GLS, HSP90AA1, CEP41, PIGS, UBQLN2, CSE1L, MAT2A, HPRT1, RNH1, PRMT1, PTGES3, GTF2F2, SYNCRIP, TXNDC12, NDC80, LGMN,
CHORDC1, LPP, APP, PPP1R7, ATP2A2, HSP90B1, UFD1, ACTR1A, IMPDH2, CETN2, UBE2S, CTNNA1, PRH2, NPEPPS, EIF3E, ST13, HMGCS1, ACAT2, GART, ATP5F1A, AHCY, RPLP1, RPN2, RAB10, PRH1,
MAP1LC3B2, IRF2BP1, ME1, VPS37B, PDIA6, BZW1, ANKHD1, PTPRF, UBQLN1, PSMD4, IRF2BP2, HNRNPUL1, SEC22B, ISOC1, SRR, ANXA2, SLC1A5, LDHA, INF2, ENO2, CS, OTUD5, RAD23B, MTAP, PPIL3,
PDCD6IP, RBM3, FERMT2, CNP, BAG4, RPL17, AK1, BASP1, RPL31, PSMD3, SULT1A3, ARL6IP1, DDX21, ALDH7A1, EPRS1, EIF3K, IRS4, ARL6IP5, NMD3, SPR, CCNK, VAMP3, CTPS1, PCCB, CASC3,
PDHB, MCTS1, LONP1, BAG6, CANX, DYNC1LI1, RPL7, TSLIG3B, KPNA4, ATP5F1B, TMPO, VAPB, CTSD, HNRNPH3, YWHAQ, ARF1, RPL23, CTIF, TRIP6, TIMM8A, PRDX6, DHX15, CSTB, SARS2, CTTN,
PGLS, TPR, PSMA1, SULT1A2, PCIF1, TRIR, HACD3, FASN, SRRT, LSM2, TST, VPS25, NABP2, LRPPRC, DYNLL1, TPT1P8, LETM1, ACLY, UBE2K, LAGE3, DDX1, PFDN5, KTI12, PRB4, MEPCE,
PEX19, MARCKSL1, DDB1, ANXA2P2, RTF2, TUBG1, ILF2, CAPZA1, RPL18A, RFC4, RAP1GDS1, ACTC1, KIF5B, RUVBL1, CYB5A, PFDN4, PTBP1, PSMC1, RPL22, NDRG1, RPS25, RPL3, RPL26L1, CTH, LSM8,
YARS1, TSNAX, SERPINH1, PSMC2, RPL15, SCRIB, PABPC3, RPL12, PRPF19, KRT19, GRPEL1, GSTO1, ANXA5, CTNND1, ARPC3, ATP6V1A, APMAP, TAGLN2, RAB1B, GTF2E2, CEP170, ACOT7, NSUN2, EIF3G, CDKN2A,
YBX1, MTHFD1, PSME4, GLOD4, P4HB, HNRNPAB, RPUSD2, UBA1, ATP5PB, TTC33, PPP2R2A, SOD1, PPP6R3, SPAG9, EIF4G1, MACROD1, RRM2, NLN, ANLN, ANP32A, HNRNPF, DVL3, GDI1, EEF1D, GTF2F1,
MAP2K1, FUS, RPS5, DRG1, CEP85, EEF1A1, RPL19, CNBP, MRPL1, SEPTIN9, TUBA1B, LSM4, GATD3, EIF4A1, ADK, EIF5, ANXA11, SCOC, KTN1, FLNA, ILF3, TCP1, SULT1A1, MPZL1, CCT2,
SKIC8, RPL29, KPNA3, DPYSL5, H2AC4, DNAJB11, HSPH1, NASP, RAD50, EEF1A2, HYOU1, SPTBN1, UCHL5, COL6A1, PSMD13, RPRD1A, MECR, MRPS31, DNM1L, RBM12, GTPBP4, PSMB2, CCT6A, TRMT112, RUVBL2,
PBX1, SUPT5H, KIFBP, EIF2S2, BTF3L4, ATP5MF, HSBP1, RBBP4, MARCKS, TTC27, CAPZA2, DCTN1, WARS1, PRDX2, ANP32B, PABPC1, LMAN1, CYB5R3, PSMB1, NUP62, SKIC2, EDC4, PRDX5, SUGT1, NPM1,
PICALM, CBX3, ARCN1, GIPC1, HDGF, PI4K2A, MESD, BLVRB, CDC37, WDR70, TMOD3, RPL10A, ASF1A, PRMT5, PFN1, RPS7, RAPH1, PPP1R12A, OLA1, PSMA4, DLAT, NUCLEOLIN, EIF3D, ACBD3, TCEAL3,
FARSB, MATR3, CCDC6, BCL9, NME2, EEF1A1P5, TIMM13, PARD3, PRPF4, CCDC30, RNASEH2A, LIMA1, PDCD5, HARS1, AARS1, MCCC1, GTF3C4, RPRD1B, HS1BP3, UBE2N, CHCHD4, ABRACL, EIF4A2, ETFA, SULT1A4,
FUBP3, CNOT1, HSPA4L, TALDO1, TRIP10, CMPK1, CUTA, PAIP2, GSK3B, EIF3CL, CBL, SNX9, RPS16, SLC27A2, SAR1B, PDAP1, ANXA6, NDUFAB1, PSMC6, SEC31A, SLC4A1AP, TPM4, PCCA, RAB7A, API5,
GOT2, IPO4, RPL14, BID, MCM2, RNF167, ACTN4, ST13P5, DNAJC3, CHMP5, EEF1G, PAWR, PNP, RPL27, CLTC, USP5, ACTR3, ATP5PD, COPS9, EIF1AX, CKAP4, MYH10, MND1, PRCC, BCAP31,
EIF2S1, ATP6V1B2, RPS2, POLR1C, PDCD10, METAP2, ECH1, RPLP0P6, RDX, TELO2, CSNK2B, EIF3C, SNRPA, VPS4B, ST13P4, VPS35, LCP1, EIF3B, OAT, RCC1, DHFR, DNAJC7, STK4, SAE1, HMCES,
CCDC50, PGAM1, HINT1, SPART, PPP1CB, NUDT5, RPS17, RPS9, EXOSC8, CRYZ, TNPO1, MTPN, CYCS, ATP1B3, G3BP1, CD2BP2, RHOA, FAM107B, DDX42, CSRP2, ISYNA1, UBE2L3, NAA10, CALU, SETD3,
TUFM, AP3D1, CAPNS1, YWHAB, YWHAZ, VCP, OXCT1, PCBP1, RPL22L1, PSME2, CKB, UBL4A, AIFM1, MCRIP1, EIF5B, ALDH9A1, EGLN1, DDX3X, GTF2E1, FBXO7, DHX9, EIF3J, EPS8, NARS1, MCFD2,
TPM3, NSFL1C, RPSA2, PPM1G, SKP1, ELAC2, HSP90AA4P, RAB21, AKAP12, HADHA, PPME1, THOP1, PKM, HNRNPU, CNOT3, ARID1A, RPL26, CKMT1A, PEBP1, PSMF1, RPL32, YWHAH, XPO1, HSPA14, MDH2,
CUL2, USP9X, PYGB, COPB1, ESD, GLUD1, RPSA, RPL27A, MRPL12, TUBB6, EIF4A3, YJU2, DIS3, DSTN, PSMD6, CCDC97, RACK1, CCT3, PAICS, KPNB1, CAST, HSPE1, ALDOA, AKT1, ALDH18A1,
PALLD, FAU, TRIM28, VARS1, NUFIP2, PDIA4, AIMP1, RAP1B, NACA, SPTAN1, SYAP1, MSH6, RANGAP1, ADSS2, STIP1, PRB2, STUB1, PCBD1, PPIA, CCT8, ACSL3, DHFR2, PSMC3, ZC3H4, SSB,
UBAP2L, CAP1, TPD52L2, YWHAG, HSPA4, ME2, HNRNPA3, DDX6, ECI1, PARK7, KRT8, CLPB, CBR1, PRPS1, PSMB4, PIP4K2A, PRRC2C, RARS1, MALSU1, STIM1, AKAP8, GSK3A, CCT5, SMC4, DLD,
SERBP1, CAPZB, CCT4, RFC5, PGRMC1, COPB2, ANP32E, ATP1A1, EIF4G3
